Organism: Danio rerio
Source: FishEnrichr library GO Biological Process 2018
Set type: genes annotated to a Gene Ontology biological process

Genes (53):
- lhx1a (LIM homeobox 1a)
- anos1a (anosmin 1a)
- slc35b2 (solute carrier family 35 member B2)
- smo (smoothened, frizzled class receptor)
- pbx4 (pre-B-cell leukemia transcription factor 4)
- foxc1a (forkhead box C1a)
- gli1 (GLI family zinc finger 1)
- col6a3 (collagen, type VI, alpha 3)
- efnb3b (ephrin B3b)
- vegfaa (vascular endothelial growth factor Aa)
- ntn1b (netrin 1b)
- col19a1 (collagen, type XIX, alpha 1)
- sema3ab (sema domain, immunoglobulin domain (Ig), short basic domain, secreted, (semaphorin) 3Ab)
- nrp1a (neuropilin 1a)
- efna2a (ephrin A2a)
- efna1a (ephrin A1a)
- cyfip2 (cytoplasmic FMR1 interacting protein 2)
- extl3 (exostosin like glycosyltransferase 3)
- cyfip1 (cytoplasmic FMR1 interacting protein 1)
- ptprfa (protein tyrosine phosphatase receptor type Fa)
- scn8aa (sodium channel, voltage gated, type VIII, alpha subunit a)
- plxna1b (plexin A1b)
- plxna4 (plexin A4)
- lama1 (laminin subunit alpha 1)
- kif5c (kinesin family member 5C)
- lamb1a (laminin subunit beta 1a)
- pin1 (peptidylprolyl cis/trans isomerase, NIMA-interacting 1)
- chst11 (carbohydrate sulfotransferase 11)
- mmp2 (matrix metallopeptidase 2)
- slit1a (slit homolog 1a (Drosophila))
- plxna3 (plexin A3)
- slit1b (slit homolog 1b (Drosophila))
- cxcr4b (C-X-C motif chemokine receptor 4b)
- efna5a (ephrin A5a)
- plxna2 (plexin A2)
- efnb3a (ephrin B3a)
- ntn1a (netrin 1a)
- gli2a (GLI family zinc finger 2a)
- ext2 (exostosin glycosyltransferase 2)
- plxna1a (plexin A1a)
- alcamb (activated leukocyte cell adhesion molecule b)
- plxnb1a (plexin b1a)
- hnrnpr (heterogeneous nuclear ribonucleoprotein R)
- isl2a (ISL LIM homeobox 2a)
- boc (BOC cell adhesion associated, oncogene regulated)
- chodl (chondrolectin)
- flt4 (fms related receptor tyrosine kinase 4)
- efna1b (ephrin A1b)
- ptprfb (protein tyrosine phosphatase receptor type Fb)
- ncam1b (neural cell adhesion molecule 1b)
- vegfc (vascular endothelial growth factor c)
- sema3aa (sema domain, immunoglobulin domain (Ig), short basic domain, secreted, (semaphorin) 3Aa)
- slbp (stem-loop histone mRNA binding protein)

Set: fzd3a
